Set: WP_ESTRADIOL_REGULATION_IN_PORTO_SINUSOIDAL_VASCULAR_DISEASE
Species: Homo sapiens
Database: MSigDB 2026.2.Hs, WikiPathways
Description: Estradiol regulation in porto sinusoidal vascular disease
Exact source: WP5235

Members (5):
CALM1, ESR1, SP1, KCNN3, SP3
